Organism: Homo sapiens
Source: Probes & Drugs

Targets (12):
- ALDH1A1 (aldehyde dehydrogenase 1 family member A1): biochemical pActivity 4.75
- BLM (BLM RecQ like helicase): biochemical pActivity 4.65
- FBXO3 (F-box protein 3): biochemical pActivity 5.55
- GMNN (geminin DNA replication inhibitor): biochemical pActivity 4.7
- KDM4E (lysine demethylase 4E): biochemical pActivity 5.3
- LMNA (lamin A/C): biochemical pActivity 4.8
- MAPT (microtubule associated protein tau): biochemical pActivity 5.1
- MTOR (mechanistic target of rapamycin kinase): cellular pActivity 4.78
- NPSR1 (neuropeptide S receptor 1): biochemical pActivity 5.7
- PMP22 (peripheral myelin protein 22): biochemical pActivity 4.02
- PTPN11 (protein tyrosine phosphatase non-receptor type 11): biochemical pActivity 4.9
- THRB (thyroid hormone receptor beta): biochemical pActivity 4.4

Compound: (-)-Eseroline fumarate
